Organism: Mus musculus
Source: MSigDB 2026.2.Mm, Mammalian Phenotype Ontology

Members (39):
4933434E20Rik, Aldh1a2, Brd2, Cfc1, Chrd, Chtop, Cited2, Cmip, Col4a2, Crkl, Dnah5, Ece1, Edn1, Ednra, Eya1, Fbln1, Fgf15, Foxh1, Gbx2, H13, Hoxa1, Kat6a, Lama5, Morc2a, Myo9a,
Nsun2, Pax3, Pax9, Plxnd1, Prmt7, Rala, Rere, Sec24b, Tbx1, Tcf7l2, Tfap2a, Tgfb2, Vangl2, Vegfa

Set: MP_ABNORMAL_RIGHT_SUBCLAVIAN_ARTERY_MORPHOLOGY
any structural anomaly of the artery that normally extends from the brachiocephalic artery to the right side of the body
Exact source: MP:0010487
